B cell, Gall bladder
Homo sapiens, CellMarker 2.0

Cell Ontology: CL:0000236
Papers: Patient-derived organoids for personalized gallbladder cancer modelling and drug screening. Clinical and translational medicine 2022 (PMID 35075805)
Tissue: Gall bladder
Condition: normal

Marker genes (2):
- CD79A (CD79a molecule): experiment (PMID 35075805)
- MZB1 (marginal zone B and B1 cell specific protein): experiment (PMID 35075805)
